# corpus callosum morphogenesis (GO:0021540)

Organism: Rattus norvegicus
Source: miEAA, GO Annotations indirect mature

microRNAs (9):
rno-miR-141-3p rno-miR-200c-3p rno-miR-139-5p rno-miR-200b-3p rno-miR-215 rno-miR-9a-5p rno-miR-429 rno-miR-200a-3p rno-miR-192-5p
